microRNA set: RALGPS1
Species: Homo sapiens
Database: miEAA, miRTarBase mature

microRNAs (4):
- hsa-miR-377-3p
- hsa-miR-342-3p
- hsa-miR-3120-3p
- hsa-miR-8485
